# klhl20

Organism: Homo sapiens
Source: Harmonizome dataset GeneRIF Biological Term Annotations
Set type: biological term
Association: gene-biological term associations from literature-supported statements describing functions of genes
Measurement: association by literature curation

kelch-like family member 20. The protein encoded by this gene is a member of the kelch family of proteins, which is characterized by a 44-56 amino acid repeat motif. The kelch motif appears in many different polypeptide contexts and contains multiple potential protein-protein contact sites. Members of this family are present both throughout the cell and extracellularly, with diverse activities. [provided by RefSeq, Jul 2008] (NCBI Entrez Gene Database, 27252)

Genes (3):
KLHL20, EPAS1, VHL
